# cellular response to cholesterol (GO:0071397)

Organism: Homo sapiens
Source: miEAA, GO Annotations mature

microRNAs (4):
hsa-miR-185-5p, hsa-miR-185-3p, hsa-miR-182-5p, hsa-miR-96-5p
